cataract 1 multiple types
Homo sapiens, GenCC gene-disease validity submissions

Identifier: MONDO:0007285

Genes (1):
- GJA8 (gap junction protein alpha 8): moderate (autosomal recessive, Ambry Genetics); strong (autosomal dominant, Labcorp Genetics (formerly Invitae)) PMID:9813099 PMID:10480374; definitive (autosomal dominant, G2P) PMID:9497259 PMID:10480374; strong (autosomal dominant, PanelApp Australia) PMID:10480374 PMID:18006672
